# PID_SYNDECAN_2_PATHWAY

Organism: Rattus norvegicus
Source: MSigDB C2, Enrichment Map gene sets
Note: members projected from human orthologs

Genes (31):
Kng2l1 Src Ezr Mmp2 Prkaca Nf1 Itga5 Csf2 Cav2 Prkcd Rack1 Sdc2 Itgb1 Bax Mapk1 Rasa1 Hras Itga2 Lama3 Casp3 Mapk3 Trappc4 Tgfb1 Epb41 Cask
Lama1 Rhoa Sdcbp Fn1 Mapk8 Ephb2
